Highly expressed in iPSC skin
Homo sapiens, miEAA, Cellular miRNAome Highly expressed mature

microRNAs (14):
hsa-miR-191-5p, hsa-miR-21-5p, hsa-miR-10a-5p, hsa-miR-302b-3p, hsa-miR-10b-5p, hsa-miR-92b-3p, hsa-miR-22-3p, hsa-miR-148a-3p, hsa-miR-99b-5p, hsa-miR-302a-5p, hsa-miR-26a-5p, hsa-miR-302a-3p, hsa-miR-302d-3p, hsa-miR-92a-3p
